chordoid glioma
Caenorhabditis elegans, Alliance of Genome Resources disease annotations

A high grade glioma that is characterized by the presence of epithelioid cells which express GFAP, and mucinous stroma which contains lymphoplasmacytic infiltrates.

Identifier: DOID:3774
Synonyms: chordoid glioma of 3rd ventricle; chordoid glioma of third ventricle; third ventricle chordoid glioma
Parent terms: is a brain glioma; is a cerebral ventricle cancer
Evidence codes: IEA electronic annotation

Associated genes (1):
- pkc-2 (Protein kinase C;Protein kinase C-like 2): implicated via orthology, IEA based on PRKCA (Hsa)
